Gene list: MP_ABNORMAL_LONG_BONE_MORPHOLOGY
Species: Mus musculus
Database: MSigDB 2026.2.Mm, Mammalian Phenotype Ontology
Description: any structural anomaly of the bones that consist of a tubular shaft (diaphysis) and two ends that are wider than the shaft (epiphysis); long bones include the femora, tibiae, and fibulae, and the humeri, radii, and ulnae of the limbs; metacarpals and metatarsals of the autopods, the phalanges of the digits, and the clavicles
Exact source: MP:0003723

Members (686):
Fbf1, Pou2af3, Glg1, Bmp5, Fgr, Galc, Nbr1, Col27a1, Tent5a, Bicdl1, Stard10, Gpr87, Thra, Igfals, Gnptab, Ywhaz, Trpv5, Csgalnact1, Pip4k2b, Tmem125, Hoxd9, Slc26a2, Irf6, Tm7sf2, Fbn2,
Syt17, Ggt1, Scube3, Ext1, Fgf23, Inpp5d, Serpinb12, Plcb1, Tnfrsf11a, Fgf10, Nras, Ltbp1, Elapor1, Col1a1, Gnl1, Kcnip3, Arid5b, Lifr, Snap25, Aqp9, Ghr, Prg4, Inpp5e, Tshr, Fgf9,
Slc6a3, Prrt2, Slc29a1, P2rx7, Nos3, Bach2, Ap4e1, Papss2, Aplp2, Tmem63b, Tbx4, Fuz, Lingo2, Msx2, Nabp2, Epg5, Dnajc21, Lep, Lrrk1, Ptpn11, Tbx3, Il6st, Ptpre, Idua, Ifitm1,
Nxn, Ube3c, Tbx15, Rgn, Gstt1, Lta, Pcolce, Slc30a5, Sp7, Slc4a4, Arl15, Npat, Lrp5, Scx, Hoxd11, Neurod2, Tox2, Bpnt2, Dmp1, Col2a1, Tmem256, Sall4, Mmp2, Xylt1, B3glct,
Fosl2, Mettl6, Adamts17, Slc7a2, Snapc4, Ebf2, App, Sall1, Col7a1, Sc5d, Hapln1, Ostm1, Mpzl2, Fam20a, Acsl4, Septin5, Glyr1, Cant1, Kl, Ebf1, Lbx1, Chst14, Npffr2, Sh3bp2, Tle4,
Pthlh, Esr1, Sfn, Antxr1, Igfbp3, Zfp831, Thbs3, Pdzd8, Zbtb16, Syngr3, Spp1, Duox2, Sumf1, Chd4, Scube2, Plag1, Dlx6, Fbxo11, Tanc2, Sost, Xrcc5, Adamtsl3, Islr, Mmp13, Bbx,
Zfhx4, Mmp14, Ror2, Asah1, Wnt9a, Jkamp, Ano6, Atad2b, Epdr1, Taf2, Cert1, Slc37a4, Dcaf5, Postn, Ergic2, Btbd9, Pnpt1, Plagl1, Dmd, Spon1, Pank3, B3gat3, Ofd1, Klk5, Ift80,
Hcfc2, Pkd1, Ppib, Cox6b1, Ube2g1, Ezh2, Alk, Glce, Pepd, Ryk, Adam17, Hells, Zmpste24, Limk2, Pole4, Zscan10, Suco, Egr2, Capn10, Ftl1, Kdm6b, Il31, Chad, Gli2, Iqce,
Atp8b1, Chsy1, Pbx1, Spin4, Rala, Dpp9, Mir188, Fgf18, Fos, Ptpn9, Ccn3, Slc35a3, Recql4, Fmnl2, 4933430I17Rik, Lrp4, Rccd1, Chst12, Elovl5, Cab39, Synm, Sox11, Opa3, Cd44, Rpl10a,
Cstb, Scarf2, Brd4, Tnfsf11, Atf4, Nfxl1, Spry4, Bmpr1b, Matn1, Ube2j1, Gja1, Hoxa13, Bmper, Rgs10, Rai2, Porcn, Lmx1b, Rpl38, Acp5, Nacc1, Alpl, Adgrv1, Arap1, Stac3, Itln1,
Foxc1, Cst5, Evc2, Ankib1, Mapkapk2, Gas1, Trp53, Fbxl22, Wdsub1, Vgf, Hsd17b7, Rin3, Fndc3a, Tmem86a, Kat6b, Trex1, Spn, Phf20l1, Plekhm1, Tns3, Prkd3, Fgf3, Fbn1, Rspo2, Poc1a,
Chst11, Hmmr, Raly, G2e3, Spata31f3, Cibar1, Dusp6, Rnf43, Fgf21, Cyp51, Mstn, Sfrp2, Uxs1, Ank, Ecrg4, Akap11, Cxxc5, Gab2, Hoxa3, Pls3, Creb3l2, Setd2, Spred2, Ibsp, Tcirg1,
Zhx3, Egr1, Socs2, Lmna, Cyp27b1, Slc30a4, Wwp1, Slc24a3, Rabgap1, Zic2, Fam20c, Nsun2, Mir140, Gpc6, Aff3, Arhgap1, Rbfox1, Iqgap1, Gpr108, Fmn1, Dnase1l2, Vdr, Dbndd2, Ankrd27, Lnpk,
Chsy3, Galnt3, Sp8, Tg, Hcst, Smarcal1, Rai1, Wdr19, Ctsl, Sfrp4, Prpsap2, Gusb, Asap1, Myc, Sox9, Pign, Lmbr1, Kpna6, Clec11a, Src, Vps33a, Galns, Wnt16, Notch2, Prodh,
Amt, Mks1, Matn3, Acan, Slc38a10, Ghrhr, Tram2, Micu1, Dhx9, Npr2, Tnnt3, Tmem107, Cpap, Csf1, Zfp521, Pds5b, Col9a2, Nlrp3, Arid4a, Wnt7a, Rcn1, Ddr2, Notum, Tpo, Rcan2,
Ahsg, Hspg2, Tnni2, St6gal2, Kbtbd8, Agpat2, Zeb1, Tmem237, Nubp2, Thrb, Pappa2, Drd2, Prkar1a, Tnf, Mamld1, Ccdc33, P2ry14, Hyls1, Frem2, Col9a1, Nek1, Pdgfc, Prdm14, Mosmo, Rpl5,
Bbs5, H13, Mitf, Slc39a14, Sik3, Tmprss6, Evx2, Sparc, Ogfod1, Frzb, Trim30b, Cst6, Tmem53, Shh, Clstn3, Ube4a, Pax8, Hs6st1, Hcar1, Fgfr2, Hhipl1, Ltbp3, Laptm4a, Rbl1, Slc29a4,
Igf1, Bmncr, Ptp4a2, Hotair, Rasal3, Colec10, Lbr, Csf1r, Ager, Ncdn, Dpp3, Ewsr1, Hoxc10, Map4k5, Smad3, Phex, Stim1, Clec2d, Mas1, Pgr, Smoc1, Smpd3, Mir92-1, Chd2, Col11a2,
Pde3b, Col10a1, Gsx1, Itgb1bp1, Marchf6, Fgfr1, Cbfb, Hdac4, Pcsk5, Fig4, Fgfrl1, Prdm4, Jdp2, Ubr7, Echs1, Bbln, Pcdh18, Trip11, Chuk, Reck, Lgmn, Spry2, Slc13a1, Ccn2, Itgb2,
Nalf1, Ccp110, Ltn1, Trp63, G6pc1, Bscl2, Gulo, Dlx5, Icos, Enpp1, Mxra7, Ube2j2, Cbx6, Lgals3, Col1a2, Pdlim4, Tnni1, Ptpn2, Aktip, Gp6, Slc22a17, Stat1, Wdr4, Epyc, Jarid2,
Tyk2, Nr1d1, Pstpip2, Ppp6c, Gper1, Twsg1, Wnt10a, Cemip, Snx10, Slc13a5, Phospho1, Pkdcc, Chpf, Tgds, Drg2, Fam20b, Col12a1, Runx3, Marco, Acvr1, Tgfbr3, Duoxa2, Itga10, Pgam5, Traf6,
Dennd10, Spata6, Nppc, Sh3pxd2b, Jag2, Cdk10, Mmp9, Prkcd, Grem1, Pacs2, Aak1, Mbtps2, Hoxd13, Arih1, Pbxip1, Ttc28, Cplane1, Adamtsl2, Fstl1, Rnf10, Comp, Plxna1, Tfpi2, Gzf1, Rdh10,
Tnfrsf11b, Hoxc8, Cilk1, Bnip2, Cdkn1c, Runx2, Ypel3, Tbx5, Ano5, Atxn7l3, Slc10a7, Ifitm5, Rft1, Prrx1, Cdk20, Pals2, Fgfr3, Cbs, Flnb, Golph3, Pax1, Mllt3, Hgsnat, P3h1, Cacna1s,
Tfap2a, Mex3c, Casr, Ocln, Ptprc, Tgfb2, Rab33b, Bbs9, En1, Chkb, Cebpb, Lepr, Pbx4, Col11a1, Fblim1, Pkia, Timp1, Ift172, Med25, Slc5a1, Atg13, Itm2c, Nipbl, Ing4, Fshr,
Klf10, Sp3, Slc38a2, Gsn, Sptbn2, Mir129-2, Sgsh, Pitx1, Hoxa11, Atp6v0d1, Bgn, Ascc3, Gli3, Irak2, Npr3, Igf2, Pth1r, Gdf5, Rab23, Ids, Pth, Ihh, Ppm1a, Son, Il10,
Arsb, Morc2a, Ptp4a1, Nfix, Alkbh1, F2r, Crtap, Pappa, Ubap2l, Acadm, Evc, Cav1, Dym, Myo10, Adamts10, C1rl, Atf2, Rps6ka3, Gsc, Ctrc, Intu, Alx4, Pgap4, Gnas, Dnmt3a,
Meis3, Esr2, Zfp260, Slc35d1, Ten1, Psph, Prickle1, Tmem263, Mgp, Cnn1, Twist1, Osr1, Lgi4, Vkorc1, Mbd5, Irs1, Fanci, Dusp3, Mc3r, Edem1, Mettl23, Setd3, Adnp2, Wnt5a, Hoxd12,
Amer1, Trps1, P2rx4, Slc39a13, Irak3, Ift88, Mmp16, Ctsk, Slc7a8, Inpp4b, Prkg2
